microRNA set: hormone-mediated signaling pathway (GO:0009755)
Species: Mus musculus
Database: miEAA, GO Annotations indirect mature

microRNAs (54):
mmu-let-7b-5p, mmu-miR-10a-5p, mmu-miR-10b-5p, mmu-miR-124-3p, mmu-miR-129-5p, mmu-miR-134-5p, mmu-miR-142a-5p, mmu-miR-146a-5p, mmu-miR-149-5p, mmu-miR-155-5p, mmu-miR-17-5p, mmu-miR-181a-5p, mmu-miR-186-5p, mmu-miR-1933-3p, mmu-miR-1a-3p, mmu-miR-206-3p, mmu-miR-22-3p, mmu-miR-26a-5p, mmu-miR-27a-3p, mmu-miR-27a-5p, mmu-miR-27b-3p, mmu-miR-297a-5p, mmu-miR-302a-3p, mmu-miR-3064-3p, mmu-miR-3072-3p,
mmu-miR-3073a-5p, mmu-miR-3090-3p, mmu-miR-331-3p, mmu-miR-339-5p, mmu-miR-340-5p, mmu-miR-34b-5p, mmu-miR-361-5p, mmu-miR-362-5p, mmu-miR-375-3p, mmu-miR-3964, mmu-miR-3969, mmu-miR-425-5p, mmu-miR-466d-5p, mmu-miR-466i-5p, mmu-miR-466k, mmu-miR-466l-5p, mmu-miR-467b-5p, mmu-miR-467e-5p, mmu-miR-467h, mmu-miR-503-5p, mmu-miR-541-5p, mmu-miR-653-5p, mmu-miR-665-3p, mmu-miR-706, mmu-miR-743a-3p,
mmu-miR-743b-3p, mmu-miR-759, mmu-miR-764-3p, mmu-miR-7b-5p
